# PMC6716297 F7

Organism: Homo sapiens
Source: Enrichr library PFOCR Pathways 2023
Set type: genes read from a pathway figure of a published paper
Resource: https://pfocr.wikipathways.org/

Genes (16):
DBF4 SKP2 ORC3 MDM2 CDC6 CDC25A E2F1 E2F4 CDC45 RAD21 CDK2 SMAD4 CDK7 SMC3 PCNA BUB3

Study: PMC6716297
